autosomal recessive spinocerebellar ataxia 2
Danio rerio, Alliance of Genome Resources disease annotations

An autosomal recessive cerebellar ataxia that is characterized by juvenile onset of progressive cerebellar ataxia, axonal sensorimotor peripheral neuropathy, and increased serum alpha-fetoprotein, and has material basis in homozygous or compound heterozygous mutation in the senataxin gene on chromosome 9q34.

Identifier: DOID:0080061
Synonyms: Cerebellar Hypoplasia, Nonprogressive Norman Type; Cerebelloparenchymal Disorder III; congenital cerebellar granular cell hypoplasia and mental retardation; CPD3; CPD III; PMPCA-RELATED CONDITION
Parent terms: is a autosomal recessive cerebellar ataxia; is a primary cerebellar degeneration
Evidence codes: IEA electronic annotation

Associated genes (1):
- pmpca (peptidase, mitochondrial processing subunit alpha): implicated via orthology, IEA based on PMPCA (Hsa)
